PD182533
Homo sapiens, Probes & Drugs

Targets (4):
- HTR7 (5-hydroxytryptamine receptor 7): cellular pActivity 7.01
- HTR2C (5-hydroxytryptamine receptor 2C): cellular pActivity 6.42
- HTR1A (5-hydroxytryptamine receptor 1A): cellular pActivity 5.97
- HTR5A (5-hydroxytryptamine receptor 5A): cellular pActivity 7.07
